# INSM1 (INSM transcriptional repressor 1)

Organism: Homo sapiens
Source: ChEA3, Enrichr query co-occurrence library
Content: the 300 genes that most often appear with the factor in gene lists submitted for enrichment analysis

Co-occurring genes (297):
CACNA1A NEUROD1 SOX11 ASCL1 HES6 PKMYT1 CRMP1 LHFPL3 CHGA PCDH8 PAX6 NCOA3 PROX1 NPTX2 CXCR4 EGR1 CHGB ELAVL2 FZD9 SOX2 SYT13 BCL11A DLL1 DACH1 ONECUT2
MAFB TOX3 INA EBF1 ISL1 GNG4 PTPRN2 FOS ELAVL4 AURKB CDKN1C RTN1 SNAP25 SOX4 CHD6 GADD45G NEFM OLFM1 RUNX1T1 MEIS2 ZIC2 PTP4A3 CELF4 SCG2 LHX2
DUSP4 DCX EGR2 CELSR1 ELAVL3 VGF ST18 KIF5C STMN2 NPPC SGCG EBF3 DPYSL5 DPYSL2 MYCN MRTFA BHLHE40 LPAR1 POU4F1 POU3F2 ADRA2A MYB CADPS NR4A2 PCSK1
CAMK2B POU3F1 TUBB2B DLX2 CXCL10 CDKN1A CDK5R2 CPLX2 KIT CCND2 DPYSL3 DNER PXDN CXXC1 LGALSL CDH2 LRIG1 SOX9 PCSK2 NOL4 GAP43 ID4 PLPPR3 IGFBP5 JUN
ADCY1 NEFL KIF1A SSTR2 NNAT CELSR3 LEF1 DLL3 RGS16 ANK1 NR2F1 RPRM ZFHX3 SHISA2 MYC NR2F2 EGR3 GNAO1 CELF3 ESRRG GATA3 FOXA2 SYT1 NEUROG2 FOXA1
POLR2D HEY1 BMP2 SYT4 LRCH4 DLK1 KCNH2 EPHB1 NRN1 NRXN1 SYT7 NELL2 CACNA1B MIAT BCL11B SLIT3 GABRB3 CBLN1 LGALS12 SH3GL2 HOOK1 EN2 FXYD6 THBS1 SEZ6
BASP1 ID2 NTRK2 SMPD3 NCAM1 TAGLN3 BHLHE22 TOX CUX2 SMIM29 GBX2 PCDHA@ HOOK2 LMO1 CADM1 HHAT PLXNC1 INHBB ATF3 CDH4 SALL3 NEFH VCAN NFIB BRSK2
BDNF KLF4 ADGRV1 FOXC1 DDR2 KCNMA1 SRRM4 EYA2 GPM6A PLXNA2 LPL POU3F3 NFIA TRPM2 TAC1 ST8SIA2 PPM1E NRCAM NHLH1 CRABP1 KCTD12 CD200 BTG2 NRXN2 CAMK2N1
FGFR3 CHEK2 NPTX1 EOMES ZIC3 FOSB IGFBP3 SEMA6A BACH2 GAD1 TCF7L2 GAD2 CTNND2 SCN3A RHBDL3 PTPRN RGS2 SP8 CBFA2T3 CADPS2 SOX1 EFNA2 LOXL2 ID3 MN1
MAF TUBB3 BMP7 SPOCK2 MAPT ENC1 EPHA4 IRX2 ROBO1 SATB1 CYP1B1 ARL4C KCNC1 FOXD1 PHF21B NOL3 IGF2 MEIS1 CD24 RRM2 SERPINB8 SST SFRP2 CHD7 IGSF21
S100G UBA2 ROBO2 GFI1 IGFBPL1 CNTN2 FSCN1 GRIK3 SEZ6L OSER1 ENPP2 COL2A1 CD44 KCNJ3 TFAP2A CA2 TNC PROM1 ABTB3 DUSP6 DDC FOXG1 MAP1B TMEM163 MARCKSL1
IRS2 CACNA2D3 PNMA2 GSE1 PITX2 NHLH2 RIMBP2 SALL1 SNAP91 PRPH DUSP12 PDZRN3 SPOCK1 PRNP AUTS2 SCGN DCLK1 PCDHB16 RIMS2 EFNA5 PTPRU PLAGL1
